Organism: Homo sapiens
Source: Rat Genome Database disease ontology annotations
Evidence codes: IAGP association of genotype and phenotype

Genes annotated directly (1):
- BEST1 (bestrophin 1): IAGP from OMIM; IAGP from ClinVar PMID:10798642; IAGP from ClinVar PMID:19853238

Disease: retinitis pigmentosa 50
A retinitis pigmentosa that has material basis in mutation in the BEST1 gene on chromosome 11q13.
Identifier: DOID:0110396
Synonyms: RP50
Parent terms: is a autosomal recessive disease; is a retinitis pigmentosa
